Organism: Mus musculus
Source: Mouse Genome Informatics, Mammalian Phenotype annotations of single-gene genotypes

Genes whose perturbation gives this phenotype (11):
- Abca3 (ATP-binding cassette, sub-family A member 3): Abca3<tm1Dgen>/Abca3<+> PMID:17540762
- Atp23 (ATP23 metallopeptidase and ATP synthase assembly factor homolog): Atp23<em1Cya>/Atp23<em1Cya> PMID:35682694
- Egfr (epidermal growth factor receptor): Egfr<tm1Rdk>/Egfr<tm1Rdk> PMID:9205141
- Fstl1 (follistatin-like 1): Fstl1<tm1.1Ning>/Fstl1<tm1.1Ning> PMID:21482757
- Hsd11b1 (hydroxysteroid 11-beta dehydrogenase 1): Hsd11b1<tm1Yko>/Hsd11b1<tm1Yko> PMID:12439781
- Lhx4 (LIM homeobox protein 4): Lhx4<tm1Ssp>/Lhx4<tm1Ssp> PMID:12183375
- Mcrip1 (MAPK regulated corepressor interacting protein 1): Mcrip1<tm1(KOMP)Vlcg>/Mcrip1<tm1(KOMP)Vlcg> PMID:31240265
- Ndst1 (N-deacetylase/N-sulfotransferase (heparan glucosaminyl) 1): Ndst1<tm1Hgx>/Ndst1<tm1Hgx> PMID:10664446
- Pthlh (parathyroid hormone-like peptide): Pthlh<tm1Hmk>/Pthlh<tm1Hmk> PMID:15162506
- Rcn3 (reticulocalbin 3, EF-hand calcium binding domain): Rcn3<tm1Rzm>/Rcn3<tm1Rzm> PMID:26252542
- Tmem38b (transmembrane protein 38B): Tmem38b<tm1Hta>/Tmem38b<tm1Hta> PMID:19515693

Phenotype: decreased alveolar lamellar body number
reduced number of the specialized secretory organelles found in the cytoplasm of type II pneumocytes and involved in the synthesis, secretion, and reutilization of pulmonary surfactant
Identifier: MP:0010890
Parent terms: is a abnormal alveolar lamellar body morphology
